microRNA set: epithelium migration
Species: Homo sapiens
Database: miEAA, miRPathDB GO Biological process mature

microRNAs (57):
- hsa-miR-101-3p
- hsa-miR-105-5p
- hsa-miR-124-3p
- hsa-miR-125a-5p
- hsa-miR-126-3p
- hsa-miR-128-1-5p
- hsa-miR-128-2-5p
- hsa-miR-128-3p
- hsa-miR-130a-3p
- hsa-miR-132-3p
- hsa-miR-133b
- hsa-miR-135a-5p
- hsa-miR-138-5p
- hsa-miR-140-5p
- hsa-miR-144-3p
- hsa-miR-145-5p
- hsa-miR-146a-5p
- hsa-miR-152-3p
- hsa-miR-153-3p
- hsa-miR-155-3p
- hsa-miR-155-5p
- hsa-miR-17-3p
- hsa-miR-181a-5p
- hsa-miR-185-5p
- hsa-miR-199a-3p
- hsa-miR-199a-5p
- hsa-miR-19a-3p
- hsa-miR-200a-3p
- hsa-miR-200b-3p
- hsa-miR-200c-3p
- hsa-miR-203a-3p
- hsa-miR-204-5p
- hsa-miR-205-5p
- hsa-miR-206
- hsa-miR-21-5p
- hsa-miR-218-5p
- hsa-miR-22-3p
- hsa-miR-221-3p
- hsa-miR-223-3p
- hsa-miR-27a-3p
- hsa-miR-27b-3p
- hsa-miR-296-5p
- hsa-miR-29a-3p
- hsa-miR-29b-3p
- hsa-miR-31-3p
- hsa-miR-31-5p
- hsa-miR-34a-5p
- hsa-miR-422a
- hsa-miR-429
- hsa-miR-497-5p
- hsa-miR-503-5p
- hsa-miR-518a-5p
- hsa-miR-527
- hsa-miR-543
- hsa-miR-625-3p
- hsa-miR-6870-3p
- hsa-miR-9-5p
